methylenetetrahydrofolate reductase [NAD(P)H] activity
Canis lupus familiaris, Gene Ontology annotations

Catalysis of the reaction: (6S)-5-methyl-5,6,7,8-tetrahydrofolate + NAD(P)+ = (6R)-5,10-methylene-5,6,7,8-tetrahydrofolate + NAD(P)H + H+.

Identifier: GO:0004489
Synonyms: 5,10-methylenetetrahydrofolate reductase (FADH) activity; 5,10-methylenetetrahydrofolate reductase (FADH2) activity
Parent terms: is a oxidoreductase activity, acting on the CH-NH group of donors, NAD or NADP as acceptor
Child terms with annotated genes: methylenetetrahydrofolate reductase (NADPH) activity (1)
Aspect: molecular function
Evidence codes: IEA electronic annotation

Genes annotated directly (1):
- MTHFR (methylenetetrahydrofolate reductase): enables, IEA
